Organism: Rattus norvegicus
Source: miRDB v6.0
Method: targets predicted by MirTarget, scored from 50 to 100; a score above 80 is most likely real

Predicted targets, score 80 to 90 (15):
- Cox7c (cytochrome c oxidase subunit 7C)
- Mat1a (methionine adenosyltransferase 1A)
- Hapln1 (hyaluronan and proteoglycan link protein 1)
- Map3k8 (mitogen-activated protein kinase kinase kinase 8)
- Tent4b (terminal nucleotidyltransferase 4B)
- Thada (THADA, armadillo repeat containing)
- Cenpi (centromere protein I)
- Calcoco1 (calcium binding and coiled coil domain 1)
- Klhl26 (kelch-like family member 26)
- Itgbl1 (integrin subunit beta like 1)
- Gpr158 (G protein-coupled receptor 158)
- Colec12 (collectin sub-family member 12)
- Caprin1 (cell cycle associated protein 1)
- Heyl (hes-related family bHLH transcription factor with YRPW motif-like)
- Mospd2 (motile sperm domain containing 2)

Predicted targets, score 90 to 100 (9):
- 9330159F19Rikl (RIKEN cDNA 9330159F19 gene like)
- Aplp1 (amyloid beta precursor like protein 1)
- Elf5 (E74 like ETS transcription factor 5)
- Lin54 (lin-54 DREAM MuvB core complex component)
- Mogs (mannosyl-oligosaccharide glucosidase)
- Phlda2 (pleckstrin homology-like domain, family A, member 2)
- Rps6kb1 (ribosomal protein S6 kinase B1)
- Sgms2 (sphingomyelin synthase 2)
- Spc25 (SPC25 component of NDC80 kinetochore complex)

microRNA: rno-miR-30b-3p
